# pediatric fibrosarcoma

Organism: Homo sapiens
Source: Harmonizome dataset DISEASES Text-mining Gene-Disease Association Evidence Scores
Set type: disease
Association: gene-disease associations from automated text-mining of biomedical literature
Measurement: association by text-mining

Genes (49):
- NTRK3 (neurotrophic receptor tyrosine kinase 3)
- ETV6 (ETS variant transcription factor 6)
- GOLGA6A (golgin A6 family member A)
- GOLGA6B (golgin A6 family member B)
- MYOG (myogenin)
- SMARCB1 (SWI/SNF related BAF chromatin remodeling complex subunit B1)
- UBE2I (ubiquitin conjugating enzyme E2 I)
- HERC2 (HECT and RLD domain containing E3 ubiquitin protein ligase 2)
- EWSR1 (EWS RNA binding protein 1)
- TPM3 (tropomyosin 3)
- MYOD1 (myogenic differentiation 1)
- FLI1 (Fli-1 proto-oncogene, ETS transcription factor)
- POU3F2 (POU class 3 homeobox 2)
- FGF19 (fibroblast growth factor 19)
- ATF1 (activating transcription factor 1)
- IQGAP1 (IQ motif containing GTPase activating protein 1)
- UBE2H (ubiquitin conjugating enzyme E2 H)
- GAB2 (GRB2 associated binding protein 2)
- CLTC (clathrin heavy chain)
- ALK (ALK receptor tyrosine kinase)
- WT1 (WT1 transcription factor)
- CTTN (cortactin)
- PDGFRA (platelet derived growth factor receptor alpha)
- LOXL1 (lysyl oxidase like 1)
- PAX7 (paired box 7)
- LATS1 (large tumor suppressor kinase 1)
- IRS1 (insulin receptor substrate 1)
- TFE3 (transcription factor binding to IGHM enhancer 3)
- AKT1 (AKT serine/threonine kinase 1)
- PTHLH (parathyroid hormone like hormone)
- LGALS4 (galectin 4)
- PI3 (peptidase inhibitor 3)
- CD34 (CD34 molecule)
- NTF3 (neurotrophin 3)
- CALD1 (caldesmon 1)
- MB (myoglobin)
- CYP27B1 (cytochrome P450 family 27 subfamily B member 1)
- FGF7 (fibroblast growth factor 7)
- PAX3 (paired box 3)
- TYRO3 (TYRO3 protein tyrosine kinase)
- FOXO1 (forkhead box O1)
- GRB2 (growth factor receptor bound protein 2)
- MIB1 (MIB E3 ubiquitin protein ligase 1)
- S100A9 (S100 calcium binding protein A9)
- KRT8 (keratin 8)
- FUS (FUS DNA/RNA binding protein)
- IGF1R (insulin like growth factor 1 receptor)
- MKI67 (marker of proliferation Ki-67)
- LOX (lysyl oxidase)
